Organism: Xenopus laevis
Source: Gene Ontology annotations
Aspect: biological process
Evidence codes: IEA electronic annotation

Genes annotated directly (1):
- mtfmt.L (mitochondrial methionyl-tRNA formyltransferase L homeolog): acts upstream of or within, IEA

GO term: conversion of methionyl-tRNA to N-formyl-methionyl-tRNA
The modification process that results in the conversion of methionine charged on a tRNA(fMet) to N-formyl-methionine-tRNA(fMet).
Identifier: GO:0071951
Parent terms: is a charged-tRNA amino acid modification
